Organism: Homo sapiens
Source: Harmonizome dataset Pathway Commons Protein-Protein Interactions
Set type: interacting protein
Association: protein-protein associations from low-throughput or high-throughput protein-protein interaction data
Measurement: association by data aggregation

Genes (247):
DAP3 PRRC2C NCOR2 PPID CLTC PSMD7 YWHAH SMARCA2 LARP7 ETS2 NR3C2 GSK3B IFNGR2 TGFB1I1 ARAF HMGB1 NRIP1 MAPK3 ASXL1 ZBTB3 TTC3 NCOA3 KIAA0408 COPS6 EIF4A2
ARPC5 RPS6KA5 MDM2 DNAJC7 RACK1 ILK EPB41L2 TP53 PML RELA STIP1 MED25 PIAS2 HMOX2 TSG101 ZHX1 STUB1 TDG TADA2A ANKMY2 TBP SUMO4 BAG1 PTPRN2 RANBP9
SMARCB1 HOXB1 HDAC1 POU1F1 MAPK14 SET SMARCC1 NCOA4 EGLN1 PRKACA KDM5A TXN CDK11A CALM1 UBE2I CWC15 TSPYL2 GNB1 SVIL PTMS UBC CDC37L1 UBE3A NFKB1 STAT3
ELAVL1 SMARCE1 SMARCC2 MED1 CACYBP RARA CREBBP NR2F6 PPARGC1A NCOA1 EIF5B SMAD3 POU2F1 KAT5 MCM4 KTN1 PSMC3IP SSB OSGEP PDCD2 MSX2 ONECUT1 MAPK9 GLMN TUBA1A
KMT2A MAGEA11 DCAF6 THRAP3 SMARCD1 HNF4A CDK4 RADX CD4 POLR1D BRCC3 CD2AP MCMBP CEBPB HNRNPA1 KPNA2 AR AGO1 ZBTB9 PPP3CA CD3D RBM14 FKBP5 NTRK2 POU2F2
AHSA1 CHORDC1 ZBTB20 PHF3 CHUK CENPB DYNC1I2 HSPA1B NR2E3 EPB41L3 MAPK1 HSPD1 FKBP4 HNRNPR UBB PPP5C CEBPA HSP90AB1 DDX54 MAFF HMGB2 IKBKG CD3G GRIP1 RXRB
GNB2 MTA2 NCOA6 PPARG TTC4 NR2F2 SUMO2 NCOA2 CCDC6 CDC37 NR1H3 HSP90AA1 AGO2 NR4A1 CREB1 STAT5A NUDCD3 ECD KIFBP SRSF5 CDK9 TEDC1 CHD9 RAF1 STAT5B
CDK5 CALR TMF1 MED14 NUCLEOLIN DAXX RNF14 PRKDC SF3A1 MAPK11 CDK5R1 EP300 MAPK8 FYN SUGT1 LRIF1 AURKB PYGL SFPQ SMARCA4 CLU RAD9A PTGES3 HDAC6 PNPLA2
ALDH5A1 HDAC2 SRC ZNF483 TP53BP1 NEDD4L SUMO1 CLIP1 ATP1B1 NR0B1 ACP1 PBX1 DNAJB6 RABEP2 CUL2 NCOR1 PRPF6 NUDC TRIM28 TCEAL2 SLC25A4 FOS TJP2 ETS1 AKT1
HNRNPU NFKB2 SRA1 GAPVD1 ZNF496 ANP32A JUN IDE ZBTB16 RAN SFN TRIM24 FTH1 ADA UBE2L3 LRRC40 LCK RAD54L2 MAPK15 PELP1 SYT1 MAPK10

Gene set: NR3C1
nuclear receptor subfamily 3, group C, member 1 (glucocorticoid receptor). This gene encodes glucocorticoid receptor, which can function both as a transcription factor that binds to glucocorticoid response elements in the promoters of glucocorticoid responsive genes to activate their transcription, and as a regulator of other transcription factors. This receptor is typically found in the cytoplasm, but upon ligand binding, is transported into the nucleus. It is involved in inflammatory responses, cellular proliferation, and differentiation in target tissues. Mutations in this gene are associated with generalized glucocorticoid resistance. Alternative splicing of this gene results in transcript variants encoding either the same or different isoforms. Additional isoforms resulting from the use of alternate in-frame translation initiation sites have also been described, and shown to be functional, displaying diverse cytoplasm-to-nucleus trafficking patterns and distinct transcriptional activities (PMID:15866175). [provided by RefSeq, Feb 2011] (NCBI Entrez Gene Database, 2908)
Link: http://www.ncbi.nlm.nih.gov/gene/2908
